Ethylmalonic encephalopathy
Homo sapiens, Enrichr library Rare Diseases AutoRIF ARCHS4 Predictions

Set type: genes associated with a disease
Resource: https://amp.pharm.mssm.edu/geneshot/

Genes (200):
AADAC, ABCB4, ABCD1, ACP2, ACP5, ACY1, ADH1C, AGXT, ALDH4A1, AMBP, ANG, ANGPTL3, ANPEP, APCS, APOA5, APOC1, APOC2, APOC3, APOC4, APOC4-APOC2, APOH, ARG1, ASGR2, ASL, ASS1,
ATF5, BAAT, BCAP31, BCL3, C1QA, C1QC, C2, C4BPA, C6, C8A, CAPG, CCL15-CCL14, CCR5, CCRL2, CD274, CD40, CD63, CD68, CEBPB, CERS2, CFB, CFHR2, CFHR5, CHMP4B, CLDN23,
CLDN7, COXFA4L3, CPB2, CREG1, CTSA, CTSB, CTSD, CTSL, CTSZ, CYP27A1, CYP2C18, CYP2C9, CYP2D6, CYP2E1, CYP2J2, DIO1, DPYS, ECHS1, EHD1, ESRRA, F12, F13B, F2, FABP1, FBP1,
FCAMR, FCGRT, FETUB, FGL1, FLVCR2, FMO3, FTL, GAA, GJB1, GLYCTK, GM2A, GPR84, GPT, GRINA, GRN, GSTO1, HAO1, HAO2, HEXB, HGD, HNF4A, HPR, HPX, HRG, HSD17B6,
HSD3B7, ICAM1, IER3, IFI30, IL1RN, INHBC, ISOC2, ITIH1, ITIH4, KHK, KNG1, LACTB, LAMP1, LAP3, LGMN, LILRB4, LMAN2, MAN2B1, MAT1A, METRNL, MGAT1, MGAT4B, MMP19, MMP9, MSC,
NAGLU, NECTIN2, NFKB2, NINJ1, NPC2, NR1H3, NR1H4, NR1I2, NUCB1, ORM1, ORM2, OSGIN1, OTC, PAH, PCK2, PEPD, PLAUR, PLG, PON1, POR, PPIF, PROC, RAB20, RAB7B, RELB,
RHOC, RNF19B, RP4-608O15.3, S100A11, SAA4, SDS, SEC16B, SELENOP, SEPHS2, SERINC2, SERPINA1, SERPINA11, SERPINA4, SERPINC1, SHMT1, SIGLEC1, SLC10A1, SLC15A3, SLC22A1, SLC22A7, SLC28A1, SLC2A2, SLC2A6, SLC38A3, SLC39A14,
SPHK1, SPR, SPSB1, SQOR, SRC, STEAP3, SUCLG2, TICAM1, TM4SF5, TMBIM1, TMEM176A, TMEM37, TMEM51, TMEM54, TMEM82, TNIP1, TOM1, TPRA1, TRIP10, TST, UGT1A4, UGT2B4, UGT2B7, VTN, XXBAC-BPG116M5.17
